Organism: Mus musculus
Source: Gene Ontology annotations
Aspect: cellular component
Further genes annotated only to more specific terms: 821
Evidence codes: IBA biological aspect of ancestor

Genes annotated directly: part of, IBA (6):
Lsm4 Lsm7 Prpf31 Snrpd1 Snrpd3 Snrpg

GO term: spliceosomal tri-snRNP complex
A spliceosomal snRNP complex that is formed by the association of the U4/U6 (or U4atac/U6atac) snRNP with the U5 snRNP.
Identifier: GO:0097526
Parent terms: is a spliceosomal snRNP complex
Child terms with annotated genes: U4/U6 x U5 tri-snRNP complex (827)
